GO term: cellular detoxification of aldehyde
Species: Bos taurus
Database: Gene Ontology annotations
Description: Any process carried out at the cellular level that reduces or removes the toxicity of an aldehyde. These may include transport of aldehydes away from sensitive areas and to compartments or complexes whose purpose is sequestration of the toxic substance.
Identifier: GO:0110095
Parent terms: is a cellular detoxification; part of cellular response to aldehyde
Child terms with annotated genes: formaldehyde catabolic process (3); cellular detoxification of methylglyoxal (5)
Aspect: biological process
Evidence codes: IBA biological aspect of ancestor; IEA electronic annotation; ISS sequence or structural similarity

Genes annotated directly (6):
- AKR1A1 (aldo-keto reductase family 1 member A1): involved in, ISS; IEA
- ALDH1A1 (aldehyde dehydrogenase 1 family member A1): involved in, ISS; IEA
- ALDH2 (aldehyde dehydrogenase 2 family member): involved in, IBA
- ALDH3A1 (aldehyde dehydrogenase 3 family member A1): involved in, IEA; ISS
- PARK7 (Parkinsonism associated deglycase): involved in, ISS; IEA
- RDH12 (retinol dehydrogenase 12): involved in, ISS

Further genes annotated to more specific terms (7):
HAGH PNKD HAGHL GATD1 ESD ADH4 ADH5
